Mastigocladus laminosus: curated Gene Ontology annotations
Source: UniProt-GOA
Evidence codes: EXP inferred from experiment; IDA direct assay; IPI physical interaction

protein binding (molecular function, GO:0005515)
- pecE (Bilin biosynthesis protein PecE): enables, IPI with UniProtKB:P29730 PMID:15924432
- pecF (Bilin biosynthesis protein PecF): enables, IPI with UniProtKB:P29729 PMID:15924432

cytochrome b6f complex (cellular component, GO:0009512)
- petN (Cytochrome b6-f complex subunit 8): part of, IDA PMID:20960122

plasma membrane-derived thylakoid membrane (cellular component, GO:0031676)
- petA (Cytochrome f): located in, EXP PMID:14526088
